otosclerosis 11
Homo sapiens, GenCC gene-disease validity submissions

Identifier: MONDO:0957928

Genes (1):
- FOXL1 (forkhead box L1): limited (autosomal dominant, Ambry Genetics); limited (autosomal dominant, PanelApp Australia) PMID:34633540
